negative regulation of eosinophil migration
Homo sapiens, Gene Ontology annotations

Any process that stops, prevents or reduces the frequency, rate or extent of eosinophil migration.

Identifier: GO:2000417
Parent terms: is a negative regulation of leukocyte migration; is a regulation of eosinophil migration
Regulates: negatively regulates eosinophil migration
Child terms with annotated genes: negative regulation of eosinophil extravasation (1)
Aspect: biological process
Evidence codes: IDA direct assay

Genes annotated directly (1):
- CD300A (CD300a molecule): involved in, IDA PMID:16254138

Further genes annotated to more specific terms (1):
PTGER4
